# rays fused WBPhenotype:0000297

Organism: Caenorhabditis elegans
Source: WormEnrichr library Phenotypes WormBase 2018
Set type: genes associated with a phenotype

Genes (30):
sma-2, K07A1.10, mab-23, rax-6, nhr-25, oac-48, tlp-1, pop-1, sod-2, daf-4, sop-3, sin-3, zip-10, mab-20, mab-5, egl-27, vab-3, cye-1, mab-31, cogc-1, mab-21, rba-1, tbc-6, rax-5, sma-3,
lin-53, sma-6, sma-9, F56A11.14, efn-4
